plasma membrane signaling receptor complex (GO:0098802)
Mus musculus, miEAA, GO Annotations indirect mature

microRNAs (12):
- mmu-miR-34b-5p
- mmu-miR-125a-5p
- mmu-miR-301b-3p
- mmu-miR-15a-5p
- mmu-miR-146a-3p
- mmu-miR-541-5p
- mmu-miR-146a-5p
- mmu-miR-9-5p
- mmu-miR-425-5p
- mmu-miR-124-3p
- mmu-miR-144-3p
- mmu-miR-7b-5p
